# regulation of DNA binding (GO:0051101)

Organism: Caenorhabditis elegans
Source: WormEnrichr library Coexpression Predicted GO Biological Process 2018
Set type: genes predicted for the term from their co-expression with genes already linked to it

Genes (77):
tba-2, met-1, npp-11, hcf-1, F39F10.2, ani-1, C16A11.2, ama-1, zen-4, athp-2, dpy-28, dsh-2, npp-21, ect-2, snrp-200, taf-6.2, mes-4, spd-2, ced-9, ergo-1, mcm-4, nop-1, acin-1, dpl-1, isw-1,
smgl-2, lex-1, scc-2, lem-2, mcd-1, mys-2, tim-1, par-2, ccar-1, top-2, phf-10, cyk-4, skp-1, lem-4, mlh-1, jmjd-2, imb-3, hcp-1, icp-1, set-9, wbp-11, npp-8, klp-19, pcn-1, hcp-4,
set-26, lin-65, cup-14, tba-1, tpxl-1, rsa-2, tlk-1, C31E10.5, npp-10, npp-3, bub-3, lin-35, pole-1, scc-1, mcm-7, ung-1, slx-1, rnr-1, hsr-9, hcp-6, vps-72, sam-10, ubr-5, pfs-2, sumv-2,
mcm-10, set-2
